Set: 18559498-Table1
Species: Homo sapiens
Database: Harmonizome dataset GeneSigDB Published Gene Signatures
Study: PMID:18559498
Link: http://genesigdb.org/genesigdb/signaturedetail.jsp?signatureId=18559498-Table1
Set type: PubMedID
Association: gene-PubMedID associations by PubMedID of publication reporting gene signature
Measurement: association by data aggregation

Genes (28):
CASQ1 CDH1 CNFN EPHA5 FIGLA FSTL1 HEYL IYD KLK10 KLK3 KLK7 KPRP KRT23 KRT8 LMNTD1 NEUROD6 PCDH11X PRAMEF12 PTN S100A8 S100A9 SERPINI1 SLITRK1 SLITRK6 SPRR2D
SPRR2F SPRR3 TSPAN1
